Organism: Macaca mulatta
Source: Gene Ontology annotations
Aspect: biological process
Evidence codes: IBA biological aspect of ancestor; IEA electronic annotation

Genes annotated directly (1):
- ADPRH (ADP-ribosylarginine hydrolase): involved in, IBA; IEA

Genes annotated directly: involved in, IEA (4):
- ADPRHL1 (ADP-ribosylhydrolase like 1)
- MACROD1 (mono-ADP ribosylhydrolase 1)
- MACROD2 (mono-ADP ribosylhydrolase 2)
- OARD1 (O-acyl-ADP-ribose deacylase 1)

Further genes annotated to more specific terms (1):
- ADPRS (ADP-ribosylserine hydrolase)

GO term: protein de-ADP-ribosylation
The process of removing one or more ADP-ribose residues from a protein.
Identifier: GO:0051725
Synonyms: poly(ADP-ribose) removal from protein; protein amino acid de-ADP-ribosylation; protein poly(ADP-ribose) catabolic process; protein poly(ADP-ribose) catabolism; protein poly(ADP-ribose) degradation; protein poly(ADP-ribose) hydrolysis
Parent terms: is a protein modification process
Child terms with annotated genes: peptidyl-serine ADP-deribosylation (1); peptidyl-glutamate ADP-deribosylation (3)
